cellular response to UV-A
Rattus norvegicus, Gene Ontology annotations

Any process that results in a change in state or activity of a cell (in terms of movement, secretion, enzyme production, gene expression, etc.) as a result of a UV-A radiation stimulus. UV-A radiation (UV-A light) spans the wavelengths 315 to 400 nm.

Identifier: GO:0071492
Synonyms: cellular response to UV-A light stimulus; cellular response to UV-A radiation stimulus; cellular response to UVA light stimulus; cellular response to UVA radiation stimulus
Parent terms: is a cellular response to UV; is a response to UV-A
Aspect: biological process
Evidence codes: IEA electronic annotation; ISO sequence orthology; ISS sequence or structural similarity

Genes annotated directly (12):
- Cers1 (ceramide synthase 1): involved in, ISO
- Gdf1 (growth differentiation factor 1): involved in, IEA
- Mme (membrane metallo-endopeptidase): involved in, ISS; IEA; ISO
- Mmp1 (matrix metallopeptidase 1): involved in, ISO
- Mmp2 (matrix metallopeptidase 2): involved in, ISS; IEA; ISO
- Mmp3 (matrix metallopeptidase 3): involved in, ISS; ISO
- Mmp9 (matrix metallopeptidase 9): involved in, ISO
- Opn1sw (opsin 1, short wave sensitive): involved in, ISS; ISO
- Opn3 (opsin 3): involved in, IEA; ISO
- Opn5 (opsin 5): involved in, IEA; ISO
- Ppid (peptidylprolyl isomerase D): involved in, ISS; ISO
- Timp1 (TIMP metallopeptidase inhibitor 1): involved in, ISS; IEA; ISO
